# PMC7393105-42003 2020 1124 MOESM6 ESM.xlsx-genes Up Adult MET In Human ASD-Gene Symbol MET

Organism: Homo sapiens
Source: Enrichr library Rummagene kinases
Set type: gene sets mined from supplementary tables of open-access papers
Resource: https://rummagene.com/

Genes (103):
RPS2 MID1 TMEM235 ETV4 FTH1 ITPR2 SEMA4C TOMM40 ADAMTS9 CIAPIN1 COX5A ANXA6 RBM20 PPM1L URM1 TMEM176B HINT2 NTHL1 RNF26 CORO2B DMKN TMEM135 IL36R APOC1 AASDHPPT
SLC44A1 TMEM151B PDLIM3 CHST3 BEST1 LRIG1 TUBA8 LDLRAP1 EEF1A1P5 DNAJC10 S100A16 SLC43A3 OSTF1 ZWILCH CLEC14A FLII ARL4C EEF1A1 CYP11A1 LDAF1 ABCB9 ESAM FKBP4 EIF4A2 ARHGEF11
PLEKHG2 MAPKAPK2 SLC2A9 CORIN RPL13A GALNT10 VAV2 GTF3C2 IGDCC4 ITGB5 ITPR1 SLC25A4 SRPX CDK12 MYH14 GLCE ATF5 FUT8 GARNL3 ARHGAP28 PPP1R14C FAM131C CERCAM ABCA1 IBTK
POLL NLRC5 LUZP1 SLC11A1 TMEM128 TSKU RPS12 EVC NBEAL2 CDC42EP4 ATP7B GOT2 ARHGEF15 SERPINF2 SLC25A45 FBXO5 RPS23 F2R PLSCR4 CLEC2L ARFGEF2 ADAMTSL1 PLEKHO2 TM7SF2 GRID2IP
ATCAY PALB2 NXPH3

Study: PMC7393105
